Organism: Homo sapiens
Source: Harmonizome dataset HMDB Metabolites of Enzymes
Set type: metabolite
Association: protein-metabolite associations by manual literature curation
Measurement: association by literature curation

Genes (34):
APOA1, APOA4, APOA5, APOB, APOC3, APOE, CD36, CEL, CES1, CETP, CPT1A, CPT1B, CPT2, DGAT1, DGAT2, LIPA, LIPC, LIPE, LIPF, LIPG, LPL, MGLL, MOGAT1, MOGAT2, MOGAT3,
MTTP, P4HB, PLB1, PNLIP, PNLIPRP1, PNLIPRP2, PNPLA3, PNPLA4, SLC27A1

Gene set: TG(18:1(11Z)/20:4(8Z,11Z,14Z,17Z)/22:1(13Z))
Link: http://www.hmdb.ca/metabolites/HMDB49601
